USF1 (upstream transcription factor 1) (part 3 of 7)
Homo sapiens, GTRD 20.06

Method: at least one ChIP-seq meta-cluster of the factor in the promoter, -1000 to +100 bp from the transcription start site

Bound genes, continued:
ENSG00000228393, ENSG00000228404, ENSG00000228432, ENSG00000228477, ENSG00000228482, ENSG00000228485, ENSG00000228506, ENSG00000228616, ENSG00000228620, ENSG00000228624, ENSG00000228703, ENSG00000228737, ENSG00000228750, ENSG00000228757, ENSG00000228782, ENSG00000228791, ENSG00000228801, ENSG00000228816, ENSG00000228839, ENSG00000228903, ENSG00000228956, ENSG00000229093, ENSG00000229167, ENSG00000229291, ENSG00000229338,
ENSG00000229358, ENSG00000229365, ENSG00000229386, ENSG00000229388, ENSG00000229407, ENSG00000229421, ENSG00000229498, ENSG00000229519, ENSG00000229539, ENSG00000229582, ENSG00000229585, ENSG00000229599, ENSG00000229666, ENSG00000229694, ENSG00000229703, ENSG00000229715, ENSG00000229766, ENSG00000229782, ENSG00000229836, ENSG00000229862, ENSG00000229921, ENSG00000229931, ENSG00000229947, ENSG00000229970, ENSG00000229988,
ENSG00000229989, ENSG00000230021, ENSG00000230024, ENSG00000230061, ENSG00000230084, ENSG00000230091, ENSG00000230104, ENSG00000230122, ENSG00000230124, ENSG00000230157, ENSG00000230185, ENSG00000230216, ENSG00000230258, ENSG00000230290, ENSG00000230310, ENSG00000230313, ENSG00000230337, ENSG00000230385, ENSG00000230415, ENSG00000230438, ENSG00000230515, ENSG00000230521, ENSG00000230530, ENSG00000230555, ENSG00000230630,
ENSG00000230641, ENSG00000230647, ENSG00000230658, ENSG00000230690, ENSG00000230695, ENSG00000230731, ENSG00000230813, ENSG00000230866, ENSG00000230910, ENSG00000230914, ENSG00000230952, ENSG00000230955, ENSG00000231082, ENSG00000231086, ENSG00000231113, ENSG00000231154, ENSG00000231170, ENSG00000231188, ENSG00000231207, ENSG00000231294, ENSG00000231304, ENSG00000231397, ENSG00000231398, ENSG00000231441, ENSG00000231471,
ENSG00000231529, ENSG00000231533, ENSG00000231566, ENSG00000231584, ENSG00000231599, ENSG00000231703, ENSG00000231711, ENSG00000231715, ENSG00000231747, ENSG00000231770, ENSG00000231793, ENSG00000231840, ENSG00000231856, ENSG00000231881, ENSG00000231909, ENSG00000231933, ENSG00000231976, ENSG00000231991, ENSG00000232022, ENSG00000232046, ENSG00000232065, ENSG00000232098, ENSG00000232104, ENSG00000232200, ENSG00000232202,
ENSG00000232298, ENSG00000232352, ENSG00000232412, ENSG00000232480, ENSG00000232487, ENSG00000232504, ENSG00000232600, ENSG00000232603, ENSG00000232706, ENSG00000232909, ENSG00000232912, ENSG00000232947, ENSG00000232983, ENSG00000233008, ENSG00000233038, ENSG00000233058, ENSG00000233098, ENSG00000233117, ENSG00000233190, ENSG00000233203, ENSG00000233211, ENSG00000233225, ENSG00000233246, ENSG00000233255, ENSG00000233275,
ENSG00000233304, ENSG00000233352, ENSG00000233396, ENSG00000233483, ENSG00000233492, ENSG00000233509, ENSG00000233514, ENSG00000233529, ENSG00000233644, ENSG00000233656, ENSG00000233664, ENSG00000233684, ENSG00000233766, ENSG00000233797, ENSG00000233806, ENSG00000233825, ENSG00000233858, ENSG00000233871, ENSG00000233891, ENSG00000233937, ENSG00000233975, ENSG00000234026, ENSG00000234062, ENSG00000234076, ENSG00000234142,
ENSG00000234177, ENSG00000234193, ENSG00000234206, ENSG00000234233, ENSG00000234261, ENSG00000234279, ENSG00000234282, ENSG00000234323, ENSG00000234336, ENSG00000234350, ENSG00000234494, ENSG00000234509, ENSG00000234535, ENSG00000234556, ENSG00000234567, ENSG00000234569, ENSG00000234571, ENSG00000234575, ENSG00000234678, ENSG00000234688, ENSG00000234690, ENSG00000234699, ENSG00000234773, ENSG00000234775, ENSG00000234784,
ENSG00000234789, ENSG00000234816, ENSG00000234928, ENSG00000234932, ENSG00000234962, ENSG00000235010, ENSG00000235013, ENSG00000235021, ENSG00000235035, ENSG00000235042, ENSG00000235058, ENSG00000235072, ENSG00000235084, ENSG00000235102, ENSG00000235113, ENSG00000235151, ENSG00000235159, ENSG00000235181, ENSG00000235189, ENSG00000235214, ENSG00000235237, ENSG00000235280, ENSG00000235338, ENSG00000235354, ENSG00000235408,
ENSG00000235501, ENSG00000235586, ENSG00000235587, ENSG00000235669, ENSG00000235672, ENSG00000235746, ENSG00000235763, ENSG00000235790, ENSG00000235910, ENSG00000235911, ENSG00000235944, ENSG00000235945, ENSG00000235994, ENSG00000236008, ENSG00000236017, ENSG00000236021, ENSG00000236136, ENSG00000236146, ENSG00000236153, ENSG00000236168, ENSG00000236200, ENSG00000236217, ENSG00000236246, ENSG00000236255, ENSG00000236269,
ENSG00000236274, ENSG00000236318, ENSG00000236333, ENSG00000236352, ENSG00000236380, ENSG00000236445, ENSG00000236514, ENSG00000236519, ENSG00000236527, ENSG00000236617, ENSG00000236677, ENSG00000236751, ENSG00000236790, ENSG00000236807, ENSG00000236816, ENSG00000236869, ENSG00000236894, ENSG00000236939, ENSG00000237004, ENSG00000237021, ENSG00000237054, ENSG00000237118, ENSG00000237126, ENSG00000237141, ENSG00000237193,
ENSG00000237236, ENSG00000237265, ENSG00000237298, ENSG00000237301, ENSG00000237331, ENSG00000237352, ENSG00000237436, ENSG00000237453, ENSG00000237590, ENSG00000237601, ENSG00000237637, ENSG00000237643, ENSG00000237669, ENSG00000237753, ENSG00000237775, ENSG00000237786, ENSG00000237797, ENSG00000237854, ENSG00000237863, ENSG00000237864, ENSG00000237879, ENSG00000237882, ENSG00000237940, ENSG00000237945, ENSG00000237947,
ENSG00000237980, ENSG00000238018, ENSG00000238045, ENSG00000238048, ENSG00000238058, ENSG00000238123, ENSG00000238132, ENSG00000238138, ENSG00000238164, ENSG00000238166, ENSG00000238221, ENSG00000238266, ENSG00000238268, ENSG00000238275, ENSG00000238279, ENSG00000238287, ENSG00000238290, ENSG00000239332, ENSG00000239405, ENSG00000239443, ENSG00000239523, ENSG00000239569, ENSG00000239783, ENSG00000239899, ENSG00000239911,
ENSG00000239944, ENSG00000239969, ENSG00000239985, ENSG00000240006, ENSG00000240050, ENSG00000240063, ENSG00000240132, ENSG00000240429, ENSG00000240761, ENSG00000240790, ENSG00000240875, ENSG00000241143, ENSG00000241146, ENSG00000241383, ENSG00000241621, ENSG00000241627, ENSG00000241690, ENSG00000241859, ENSG00000241990, ENSG00000242073, ENSG00000242242, ENSG00000242337, ENSG00000242387, ENSG00000242411, ENSG00000242507,
ENSG00000242675, ENSG00000242686, ENSG00000242736, ENSG00000242759, ENSG00000242797, ENSG00000243016, ENSG00000243024, ENSG00000243193, ENSG00000243352, ENSG00000243479, ENSG00000243501, ENSG00000243832, ENSG00000244009, ENSG00000244036, ENSG00000244065, ENSG00000244239, ENSG00000244255, ENSG00000244265, ENSG00000244283, ENSG00000244286, ENSG00000244513, ENSG00000244559, ENSG00000244560, ENSG00000244561, ENSG00000244573,
ENSG00000244619, ENSG00000244627, ENSG00000244879, ENSG00000245059, ENSG00000245112, ENSG00000245261, ENSG00000245281, ENSG00000245322, ENSG00000245330, ENSG00000245385, ENSG00000245468, ENSG00000245526, ENSG00000245552, ENSG00000245694, ENSG00000245750, ENSG00000245768, ENSG00000245904, ENSG00000245910, ENSG00000245958, ENSG00000246095, ENSG00000246250, ENSG00000246263, ENSG00000246323, ENSG00000246334, ENSG00000246448,
ENSG00000246560, ENSG00000246627, ENSG00000246877, ENSG00000246889, ENSG00000246982, ENSG00000247134, ENSG00000247199, ENSG00000247228, ENSG00000247311, ENSG00000247317, ENSG00000247324, ENSG00000247570, ENSG00000247699, ENSG00000247735, ENSG00000247844, ENSG00000248092, ENSG00000248101, ENSG00000248121, ENSG00000248161, ENSG00000248275, ENSG00000248278, ENSG00000248491, ENSG00000248503, ENSG00000248515, ENSG00000248668,
ENSG00000248717, ENSG00000248799, ENSG00000248803, ENSG00000248884, ENSG00000248916, ENSG00000248925, ENSG00000248949, ENSG00000248993, ENSG00000249085, ENSG00000249141, ENSG00000249216, ENSG00000249240, ENSG00000249249, ENSG00000249262, ENSG00000249307, ENSG00000249421, ENSG00000249494, ENSG00000249540, ENSG00000249572, ENSG00000249599, ENSG00000249650, ENSG00000249669, ENSG00000249673, ENSG00000249679, ENSG00000249738,
ENSG00000249740, ENSG00000249786, ENSG00000249819, ENSG00000249844, ENSG00000249846, ENSG00000249898, ENSG00000249967, ENSG00000249996, ENSG00000250061, ENSG00000250129, ENSG00000250159, ENSG00000250222, ENSG00000250244, ENSG00000250258, ENSG00000250264, ENSG00000250282, ENSG00000250299, ENSG00000250331, ENSG00000250343, ENSG00000250362, ENSG00000250385, ENSG00000250398, ENSG00000250400, ENSG00000250432, ENSG00000250529,
ENSG00000250538, ENSG00000250600, ENSG00000250622, ENSG00000250634, ENSG00000250644, ENSG00000250705, ENSG00000250727, ENSG00000250762, ENSG00000250770, ENSG00000250771, ENSG00000250801, ENSG00000250900, ENSG00000250910, ENSG00000250938, ENSG00000250961, ENSG00000251003, ENSG00000251015, ENSG00000251018, ENSG00000251131, ENSG00000251151, ENSG00000251161, ENSG00000251209, ENSG00000251298, ENSG00000251357, ENSG00000251396,
ENSG00000251431, ENSG00000251445, ENSG00000251455, ENSG00000251461, ENSG00000251504, ENSG00000251516, ENSG00000251535, ENSG00000251537, ENSG00000251550, ENSG00000251569, ENSG00000251604, ENSG00000251661, ENSG00000251680, ENSG00000252139, ENSG00000252211, ENSG00000252408, ENSG00000253120, ENSG00000253125, ENSG00000253133, ENSG00000253172, ENSG00000253227, ENSG00000253258, ENSG00000253290, ENSG00000253320, ENSG00000253330,
ENSG00000253335, ENSG00000253377, ENSG00000253379, ENSG00000253382, ENSG00000253390, ENSG00000253395, ENSG00000253410, ENSG00000253445, ENSG00000253468, ENSG00000253481, ENSG00000253483, ENSG00000253528, ENSG00000253549, ENSG00000253563, ENSG00000253567, ENSG00000253582, ENSG00000253603, ENSG00000253618, ENSG00000253633, ENSG00000253669, ENSG00000253688, ENSG00000253695, ENSG00000253698, ENSG00000253720, ENSG00000253852,
ENSG00000253858, ENSG00000253865, ENSG00000253882, ENSG00000253917, ENSG00000253966, ENSG00000253981, ENSG00000254010, ENSG00000254027, ENSG00000254170, ENSG00000254182, ENSG00000254192, ENSG00000254233, ENSG00000254265, ENSG00000254275, ENSG00000254279, ENSG00000254286, ENSG00000254294, ENSG00000254314, ENSG00000254333, ENSG00000254363, ENSG00000254367, ENSG00000254427, ENSG00000254481, ENSG00000254483, ENSG00000254497,
ENSG00000254552, ENSG00000254553, ENSG00000254554, ENSG00000254569, ENSG00000254591, ENSG00000254610, ENSG00000254635, ENSG00000254670, ENSG00000254678, ENSG00000254680, ENSG00000254692, ENSG00000254699, ENSG00000254732, ENSG00000254762, ENSG00000254779, ENSG00000254791, ENSG00000254854, ENSG00000254860, ENSG00000254887, ENSG00000254929, ENSG00000254935, ENSG00000254966, ENSG00000254976, ENSG00000254979, ENSG00000255007,
ENSG00000255027, ENSG00000255045, ENSG00000255050, ENSG00000255052, ENSG00000255054, ENSG00000255073, ENSG00000255093, ENSG00000255104, ENSG00000255121, ENSG00000255136, ENSG00000255139, ENSG00000255144, ENSG00000255145, ENSG00000255182, ENSG00000255198, ENSG00000255207, ENSG00000255234, ENSG00000255236, ENSG00000255254, ENSG00000255267, ENSG00000255292, ENSG00000255299, ENSG00000255326, ENSG00000255339, ENSG00000255342,
ENSG00000255427, ENSG00000255432, ENSG00000255439, ENSG00000255507, ENSG00000255508, ENSG00000255513, ENSG00000255517, ENSG00000255518, ENSG00000255546, ENSG00000255568, ENSG00000255581, ENSG00000255585, ENSG00000255642, ENSG00000255663, ENSG00000255726, ENSG00000255790, ENSG00000255835, ENSG00000255872, ENSG00000255921, ENSG00000255966, ENSG00000255968, ENSG00000255992, ENSG00000256007, ENSG00000256028, ENSG00000256030,
ENSG00000256035, ENSG00000256044, ENSG00000256073, ENSG00000256083, ENSG00000256100, ENSG00000256148, ENSG00000256151, ENSG00000256164, ENSG00000256176, ENSG00000256206, ENSG00000256209, ENSG00000256276, ENSG00000256342, ENSG00000256377, ENSG00000256407, ENSG00000256450, ENSG00000256500, ENSG00000256514, ENSG00000256518, ENSG00000256566, ENSG00000256591, ENSG00000256594, ENSG00000256632, ENSG00000256633, ENSG00000256646,
ENSG00000256721, ENSG00000256742, ENSG00000256779, ENSG00000256825, ENSG00000256827, ENSG00000256843, ENSG00000256861, ENSG00000256904, ENSG00000256906, ENSG00000256943, ENSG00000256950, ENSG00000256966, ENSG00000256982, ENSG00000256986, ENSG00000257052, ENSG00000257129, ENSG00000257135, ENSG00000257155, ENSG00000257221, ENSG00000257252, ENSG00000257287, ENSG00000257289, ENSG00000257303, ENSG00000257327, ENSG00000257345,
ENSG00000257355, ENSG00000257359, ENSG00000257379, ENSG00000257384, ENSG00000257402, ENSG00000257433, ENSG00000257476, ENSG00000257488, ENSG00000257489, ENSG00000257520, ENSG00000257539, ENSG00000257582, ENSG00000257622, ENSG00000257681, ENSG00000257718, ENSG00000257767, ENSG00000257800, ENSG00000257808, ENSG00000257818, ENSG00000257820, ENSG00000257830, ENSG00000257839, ENSG00000257894, ENSG00000257906, ENSG00000257921,
ENSG00000257954, ENSG00000258010, ENSG00000258017, ENSG00000258033, ENSG00000258048, ENSG00000258051, ENSG00000258072, ENSG00000258082, ENSG00000258101, ENSG00000258114, ENSG00000258186, ENSG00000258202, ENSG00000258256, ENSG00000258285, ENSG00000258288, ENSG00000258311, ENSG00000258325, ENSG00000258376, ENSG00000258384, ENSG00000258411, ENSG00000258446, ENSG00000258457, ENSG00000258465, ENSG00000258504, ENSG00000258529,
ENSG00000258539, ENSG00000258556, ENSG00000258568, ENSG00000258595, ENSG00000258615, ENSG00000258620, ENSG00000258623, ENSG00000258633, ENSG00000258653, ENSG00000258655, ENSG00000258658, ENSG00000258665, ENSG00000258666, ENSG00000258668, ENSG00000258674, ENSG00000258677, ENSG00000258679, ENSG00000258689, ENSG00000258704, ENSG00000258728, ENSG00000258740, ENSG00000258748, ENSG00000258765, ENSG00000258777, ENSG00000258790,
ENSG00000258881, ENSG00000258924, ENSG00000258957, ENSG00000258981, ENSG00000258982, ENSG00000258999, ENSG00000259003, ENSG00000259031, ENSG00000259053, ENSG00000259054, ENSG00000259059, ENSG00000259060, ENSG00000259066, ENSG00000259080, ENSG00000259084, ENSG00000259088, ENSG00000259098, ENSG00000259130, ENSG00000259132, ENSG00000259161, ENSG00000259164, ENSG00000259171, ENSG00000259191, ENSG00000259232, ENSG00000259251,
ENSG00000259315, ENSG00000259316, ENSG00000259319, ENSG00000259347, ENSG00000259349, ENSG00000259353, ENSG00000259372, ENSG00000259409, ENSG00000259424, ENSG00000259425, ENSG00000259464, ENSG00000259467, ENSG00000259474, ENSG00000259475, ENSG00000259496, ENSG00000259498, ENSG00000259522, ENSG00000259532, ENSG00000259564, ENSG00000259577, ENSG00000259580, ENSG00000259595, ENSG00000259609, ENSG00000259641, ENSG00000259669,
ENSG00000259687, ENSG00000259695, ENSG00000259700, ENSG00000259702, ENSG00000259712, ENSG00000259753, ENSG00000259784, ENSG00000259788, ENSG00000259799, ENSG00000259826, ENSG00000259827, ENSG00000259843, ENSG00000259867, ENSG00000259900, ENSG00000259929, ENSG00000259943, ENSG00000259984, ENSG00000260000, ENSG00000260007, ENSG00000260018, ENSG00000260031, ENSG00000260033, ENSG00000260057, ENSG00000260093, ENSG00000260101,
ENSG00000260123, ENSG00000260148, ENSG00000260156, ENSG00000260170, ENSG00000260173, ENSG00000260213, ENSG00000260219, ENSG00000260233, ENSG00000260249, ENSG00000260274, ENSG00000260281, ENSG00000260282, ENSG00000260285, ENSG00000260338, ENSG00000260342, ENSG00000260352, ENSG00000260357, ENSG00000260395, ENSG00000260403, ENSG00000260404, ENSG00000260420, ENSG00000260430, ENSG00000260443, ENSG00000260475, ENSG00000260493,
ENSG00000260498, ENSG00000260519, ENSG00000260526, ENSG00000260537, ENSG00000260549, ENSG00000260565, ENSG00000260572, ENSG00000260608, ENSG00000260641, ENSG00000260657, ENSG00000260669, ENSG00000260687, ENSG00000260702, ENSG00000260714, ENSG00000260729, ENSG00000260735, ENSG00000260742, ENSG00000260774, ENSG00000260778, ENSG00000260806, ENSG00000260851, ENSG00000260870, ENSG00000260874, ENSG00000260899, ENSG00000260924,
ENSG00000260927, ENSG00000260932, ENSG00000260992, ENSG00000261002, ENSG00000261029, ENSG00000261045, ENSG00000261067, ENSG00000261071, ENSG00000261080, ENSG00000261130, ENSG00000261147, ENSG00000261202, ENSG00000261215, ENSG00000261220, ENSG00000261239, ENSG00000261242, ENSG00000261348, ENSG00000261395, ENSG00000261420, ENSG00000261423, ENSG00000261427, ENSG00000261431, ENSG00000261439, ENSG00000261459, ENSG00000261487,
ENSG00000261514, ENSG00000261549, ENSG00000261553, ENSG00000261574, ENSG00000261575, ENSG00000261595, ENSG00000261645, ENSG00000261717, ENSG00000261811, ENSG00000261831, ENSG00000261832, ENSG00000261868, ENSG00000261884, ENSG00000261886, ENSG00000262001, ENSG00000262008, ENSG00000262097, ENSG00000262099, ENSG00000262304, ENSG00000262471, ENSG00000262481, ENSG00000262495, ENSG00000262560, ENSG00000262587, ENSG00000262633,
ENSG00000262660, ENSG00000262681, ENSG00000262691, ENSG00000262728, ENSG00000262772, ENSG00000262777, ENSG00000262818, ENSG00000262879, ENSG00000262903, ENSG00000262950, ENSG00000263020, ENSG00000263063, ENSG00000263096, ENSG00000263212, ENSG00000263293, ENSG00000263307, ENSG00000263312, ENSG00000263370, ENSG00000263482, ENSG00000263620, ENSG00000263627, ENSG00000263709, ENSG00000263798, ENSG00000263809, ENSG00000263873,
ENSG00000263884, ENSG00000263917, ENSG00000263963, ENSG00000264029, ENSG00000264066, ENSG00000264070, ENSG00000264148, ENSG00000264187, ENSG00000264300, ENSG00000264435, ENSG00000264458, ENSG00000264488, ENSG00000264527, ENSG00000264538, ENSG00000264545, ENSG00000264668, ENSG00000264772, ENSG00000264834, ENSG00000264845, ENSG00000264914, ENSG00000264920, ENSG00000264971, ENSG00000265008, ENSG00000265028, ENSG00000265125,
ENSG00000265257, ENSG00000265261, ENSG00000265342, ENSG00000265428, ENSG00000265451, ENSG00000265469, ENSG00000265758, ENSG00000265799, ENSG00000265818, ENSG00000265907, ENSG00000265982, ENSG00000266013, ENSG00000266149, ENSG00000266202, ENSG00000266256, ENSG00000266282, ENSG00000266302, ENSG00000266473, ENSG00000266673, ENSG00000266824, ENSG00000266844, ENSG00000266865, ENSG00000266904, ENSG00000266929, ENSG00000266933,
ENSG00000266950, ENSG00000266955, ENSG00000266969, ENSG00000266973, ENSG00000266978, ENSG00000267001, ENSG00000267002, ENSG00000267022, ENSG00000267036, ENSG00000267059, ENSG00000267082, ENSG00000267084, ENSG00000267099, ENSG00000267110, ENSG00000267140, ENSG00000267144, ENSG00000267146, ENSG00000267166, ENSG00000267173, ENSG00000267179, ENSG00000267188, ENSG00000267191, ENSG00000267228, ENSG00000267245, ENSG00000267261,
ENSG00000267265, ENSG00000267268, ENSG00000267278, ENSG00000267280, ENSG00000267282, ENSG00000267287, ENSG00000267299, ENSG00000267314, ENSG00000267321, ENSG00000267322, ENSG00000267325, ENSG00000267334, ENSG00000267335, ENSG00000267340, ENSG00000267348, ENSG00000267383, ENSG00000267385, ENSG00000267395, ENSG00000267396, ENSG00000267416, ENSG00000267422, ENSG00000267426, ENSG00000267452, ENSG00000267472, ENSG00000267475,
ENSG00000267477, ENSG00000267518, ENSG00000267552, ENSG00000267561, ENSG00000267581, ENSG00000267598, ENSG00000267604, ENSG00000267609, ENSG00000267618, ENSG00000267640, ENSG00000267658, ENSG00000267676, ENSG00000267685, ENSG00000267699, ENSG00000267737, ENSG00000267740, ENSG00000267750, ENSG00000267751, ENSG00000267764, ENSG00000267765, ENSG00000267778, ENSG00000267827, ENSG00000267852, ENSG00000267858, ENSG00000267881,
ENSG00000267905, ENSG00000267980, ENSG00000267986, ENSG00000268061, ENSG00000268107, ENSG00000268133, ENSG00000268163, ENSG00000268173, ENSG00000268186, ENSG00000268230, ENSG00000268266, ENSG00000268267, ENSG00000268364, ENSG00000268400, ENSG00000268510, ENSG00000268643, ENSG00000268744, ENSG00000268750, ENSG00000268784, ENSG00000268790, ENSG00000268839, ENSG00000268858, ENSG00000268869, ENSG00000268870, ENSG00000268889,
ENSG00000268957, ENSG00000269019, ENSG00000269026, ENSG00000269038, ENSG00000269054, ENSG00000269095, ENSG00000269107, ENSG00000269118, ENSG00000269139, ENSG00000269145, ENSG00000269242, ENSG00000269303, ENSG00000269307, ENSG00000269352, ENSG00000269388, ENSG00000269473, ENSG00000269476, ENSG00000269514, ENSG00000269516, ENSG00000269533, ENSG00000269547, ENSG00000269549, ENSG00000269580, ENSG00000269590, ENSG00000269646,
ENSG00000269678, ENSG00000269680, ENSG00000269749, ENSG00000269755, ENSG00000269761, ENSG00000269859, ENSG00000269921, ENSG00000269954, ENSG00000269961, ENSG00000269968, ENSG00000270024, ENSG00000270069, ENSG00000270136, ENSG00000270149, ENSG00000270177, ENSG00000270244, ENSG00000270252, ENSG00000270299, ENSG00000270316, ENSG00000270330, ENSG00000270332, ENSG00000270344, ENSG00000270412, ENSG00000270419, ENSG00000270435,
ENSG00000270504, ENSG00000270549, ENSG00000270562, ENSG00000270604, ENSG00000270605, ENSG00000270607, ENSG00000270673, ENSG00000270754, ENSG00000270761, ENSG00000270775, ENSG00000270807, ENSG00000270876, ENSG00000270954, ENSG00000270980, ENSG00000270982, ENSG00000270993, ENSG00000271002, ENSG00000271022, ENSG00000271040, ENSG00000271048, ENSG00000271049, ENSG00000271086, ENSG00000271099, ENSG00000271119, ENSG00000271200,
ENSG00000271251, ENSG00000271253, ENSG00000271278, ENSG00000271284, ENSG00000271298, ENSG00000271307, ENSG00000271335, ENSG00000271361, ENSG00000271380, ENSG00000271443, ENSG00000271538, ENSG00000271707, ENSG00000271727, ENSG00000271741, ENSG00000271784, ENSG00000271849, ENSG00000271853, ENSG00000271855, ENSG00000271888, ENSG00000271918, ENSG00000271938, ENSG00000271949, ENSG00000271991, ENSG00000272068, ENSG00000272081,
ENSG00000272086, ENSG00000272104, ENSG00000272139, ENSG00000272145, ENSG00000272146, ENSG00000272154, ENSG00000272162, ENSG00000272172, ENSG00000272192, ENSG00000272205, ENSG00000272259, ENSG00000272269, ENSG00000272273, ENSG00000272277, ENSG00000272282, ENSG00000272298, ENSG00000272305, ENSG00000272384, ENSG00000272410, ENSG00000272438, ENSG00000272459, ENSG00000272476, ENSG00000272502, ENSG00000272523, ENSG00000272524,
ENSG00000272525, ENSG00000272556, ENSG00000272562, ENSG00000272617, ENSG00000272645, ENSG00000272647, ENSG00000272657, ENSG00000272662, ENSG00000272663, ENSG00000272677, ENSG00000272679, ENSG00000272693, ENSG00000272721, ENSG00000272734, ENSG00000272741, ENSG00000272752, ENSG00000272762, ENSG00000272772, ENSG00000272801, ENSG00000272822, ENSG00000272853, ENSG00000272869, ENSG00000272888, ENSG00000272894, ENSG00000272896,
ENSG00000272911, ENSG00000272916, ENSG00000272921, ENSG00000272931, ENSG00000272933, ENSG00000272967, ENSG00000272969, ENSG00000272980, ENSG00000272994, ENSG00000273004, ENSG00000273015, ENSG00000273025, ENSG00000273046, ENSG00000273047, ENSG00000273049, ENSG00000273066, ENSG00000273084, ENSG00000273106, ENSG00000273129, ENSG00000273137, ENSG00000273154, ENSG00000273155, ENSG00000273171, ENSG00000273179, ENSG00000273184,
ENSG00000273189, ENSG00000273217, ENSG00000273244, ENSG00000273249, ENSG00000273269, ENSG00000273270, ENSG00000273297, ENSG00000273299, ENSG00000273331, ENSG00000273340, ENSG00000273341, ENSG00000273345, ENSG00000273432, ENSG00000273433, ENSG00000273537, ENSG00000273571, ENSG00000273596, ENSG00000273654, ENSG00000273674, ENSG00000273734, ENSG00000273904, ENSG00000273961, ENSG00000274086, ENSG00000274259, ENSG00000274269,
ENSG00000274293, ENSG00000274322, ENSG00000274356, ENSG00000274430, ENSG00000274547, ENSG00000274562, ENSG00000274605, ENSG00000274637, ENSG00000274647, ENSG00000274760, ENSG00000274775, ENSG00000274798, ENSG00000274836, ENSG00000274874, ENSG00000274922, ENSG00000274934, ENSG00000275038, ENSG00000275130, ENSG00000275157, ENSG00000275161, ENSG00000275198, ENSG00000275294, ENSG00000275386, ENSG00000275406, ENSG00000275437,
ENSG00000275468, ENSG00000275515, ENSG00000275559, ENSG00000275613, ENSG00000275630, ENSG00000275645, ENSG00000275646, ENSG00000275674, ENSG00000275688, ENSG00000275693, ENSG00000275785, ENSG00000275908, ENSG00000275944, ENSG00000276087, ENSG00000276089, ENSG00000276105, ENSG00000276116, ENSG00000276210, ENSG00000276302, ENSG00000276470, ENSG00000276490, ENSG00000276494, ENSG00000276496, ENSG00000276520, ENSG00000276528,
ENSG00000276771, ENSG00000276784, ENSG00000276805, ENSG00000276892, ENSG00000276958, ENSG00000276991, ENSG00000277072, ENSG00000277108, ENSG00000277142, ENSG00000277269, ENSG00000277288, ENSG00000277324, ENSG00000277427, ENSG00000277444, ENSG00000277460, ENSG00000277496, ENSG00000277502, ENSG00000277511, ENSG00000277524, ENSG00000277583, ENSG00000277599, ENSG00000277602, ENSG00000277705, ENSG00000277718, ENSG00000277766,
ENSG00000277828, ENSG00000277830, ENSG00000277922, ENSG00000278013, ENSG00000278050, ENSG00000278130, ENSG00000278144, ENSG00000278200, ENSG00000278234, ENSG00000278324, ENSG00000278330, ENSG00000278334, ENSG00000278400, ENSG00000278404, ENSG00000278822, ENSG00000278862, ENSG00000278863, ENSG00000278865, ENSG00000278922, ENSG00000278929, ENSG00000278948, ENSG00000278952, ENSG00000278962, ENSG00000278966, ENSG00000278997,
ENSG00000279005, ENSG00000279035, ENSG00000279036, ENSG00000279048, ENSG00000279063, ENSG00000279066, ENSG00000279067, ENSG00000279069, ENSG00000279114, ENSG00000279123, ENSG00000279137, ENSG00000279140, ENSG00000279152, ENSG00000279174, ENSG00000279176, ENSG00000279181, ENSG00000279204, ENSG00000279212, ENSG00000279227, ENSG00000279229, ENSG00000279237, ENSG00000279243, ENSG00000279253, ENSG00000279255, ENSG00000279257,
ENSG00000279259, ENSG00000279281, ENSG00000279282, ENSG00000279283, ENSG00000279299, ENSG00000279306, ENSG00000279311, ENSG00000279322, ENSG00000279329, ENSG00000279362, ENSG00000279366, ENSG00000279368, ENSG00000279369, ENSG00000279394, ENSG00000279396, ENSG00000279397, ENSG00000279407, ENSG00000279410, ENSG00000279416, ENSG00000279422, ENSG00000279430, ENSG00000279446, ENSG00000279450, ENSG00000279453, ENSG00000279455,
ENSG00000279490, ENSG00000279491, ENSG00000279539, ENSG00000279576, ENSG00000279584, ENSG00000279587, ENSG00000279601, ENSG00000279602, ENSG00000279605, ENSG00000279613, ENSG00000279617, ENSG00000279637, ENSG00000279641, ENSG00000279672, ENSG00000279673, ENSG00000279689, ENSG00000279691, ENSG00000279699, ENSG00000279708, ENSG00000279711, ENSG00000279713, ENSG00000279715, ENSG00000279742, ENSG00000279744, ENSG00000279753,
ENSG00000279775, ENSG00000279791, ENSG00000279799, ENSG00000279806, ENSG00000279809, ENSG00000279827, ENSG00000279840, ENSG00000279852, ENSG00000279861, ENSG00000279865, ENSG00000279879, ENSG00000279886, ENSG00000279901, ENSG00000279908, ENSG00000279959, ENSG00000279962, ENSG00000279979, ENSG00000279988, ENSG00000280003, ENSG00000280017, ENSG00000280022, ENSG00000280032, ENSG00000280035, ENSG00000280046, ENSG00000280057
